GO term: complement activation, alternative pathway
Species: Homo sapiens
Database: Gene Ontology annotations
Description: Any process involved in the activation of any of the steps of the alternative pathway of the complement cascade which allows for the direct killing of microbes and the regulation of other immune processes.
Identifier: GO:0006957
Synonyms: complement cascade, alternative pathway
Parent terms: is a complement activation; is a innate immune response
Aspect: biological process
Evidence codes: IBA biological aspect of ancestor; IDA direct assay; IEA electronic annotation; IMP mutant phenotype; NAS non-traceable author statement; TAS traceable author statement

Genes annotated directly (10):
- C3 (complement C3): involved in, IDA PMID:3638964; IDA PMID:624565; IDA PMID:6554279; IDA PMID:6903192; 2 more
- C5 (complement C5): involved in, IDA PMID:30643019
- CFB (complement factor B): involved in, IDA PMID:22362762; IDA PMID:30643019; IDA PMID:3638964; IDA PMID:624565; 8 more
- CFD (complement factor D): involved in, IDA PMID:21205667; IDA PMID:22362762; IDA PMID:6769474; IDA PMID:9748277; 1 more
- CFH (complement factor H): acts upstream of or within, IDA PMID:19299737 | involved in, IEA
- CFHR5 (complement factor H related 5): involved in, NAS PMID:11058592
- CFP (complement factor properdin): involved in, IEA
- CR1 (complement C3b/C4b receptor 1 (Knops blood group)): involved in, IMP (occurs in B cell) PMID:11981823; IEA
- CR2 (complement C3d receptor 2): involved in, IMP (occurs in B cell) PMID:11981823; IEA
- MASP1 (MBL associated serine protease 1): involved in, IDA PMID:27535802
